Organism: Mus musculus
Source: CellMarker 2.0
Tissue: Breast
Condition: Breast Cancer

Marker genes (12):
- Cd44 (CD44 antigen): experiment (PMID 31417182)
- Fn1 (fibronectin 1): experiment (PMID 31417182)
- N-cadherin: experiment (PMID 30262865, 31806873)
- Ptgs2 (prostaglandin-endoperoxide synthase 2): experiment (PMID 31417182)
- Serpine1 (serine (or cysteine) peptidase inhibitor, clade E, member 1): experiment (PMID 32029688)
- Snai1 (snail family zinc finger 1): experiment (PMID 32029688)
- Snai2 (snail family zinc finger 2): reported as Slug; experiment (PMID 31417182)
- Twist1 (twist basic helix-loop-helix transcription factor 1): reported as Twist; experiment (PMID 30262865)
- Vim (vimentin): experiment (PMID 32029688)
- Vimentin: experiment (PMID 30262865, 32848211)
- Zeb1 (zinc finger E-box binding homeobox 1): experiment (PMID 32029688)
- Zeb2 (zinc finger E-box binding homeobox 2): experiment (PMID 31417182, 32029688)

Cell type: Mesenchymal cell, Breast, Breast Cancer
Cell Ontology: CL:0008019
Papers: C/EBPδ links IL-6 and HIF-1 signaling to promote breast cancer stem cell-associated phenotypes. Oncogene 2019 (PMID 30262865) | Inducible formation of leader cells driven by CD44 switching gives rise to collective invasion and metastases in luminal breast carcinomas. Oncogene 2019 (PMID 31417182) | A novel metadherinΔ7 splice variant enhances triple negative breast cancer aggressiveness by modulating mitochondrial function via NFĸB-SIRT3 axis. Oncogene 2019 (PMID 31806873) | Deregulation of ribosomal protein expression and translation promotes breast cancer metastasis. Science (New York, N.Y.) 2020 (PMID 32029688) | Her2 promotes early dissemination of breast cancer by suppressing the p38-MK2-Hsp27 pathway that is targetable by Wip1 inhibition. Oncogene 2020 (PMID 32848211)
